Organism: Homo sapiens
Source: HGNC gene groups

Members (10):
CACNA1B, CACNA1F, CACNA1G, CACNA1E, CACNA1C, CACNA1A, CACNA1H, CACNA1S, CACNA1I, CACNA1D

Gene group: Calcium voltage-gated channel alpha1 subunits (CACNA1)
Voltage-dependent calcium channels ( VDCCs ) are a group of voltage-gated ion channels found in the membrane of excitable cells ( e.g., muscle, glial cells, neurons, etc.) with a permeability to the calcium ion Ca 2+. These channels are slightly permeable to sodium ions, so they are also called Ca 2+ -Na + channels, but their permeability to calcium is about 1000-fold greater than to sodium under normal physiological conditions. At physiologic or resting membrane potential, VDCCs are normally closed. They are activated ( i.e., opened) at depolarized membrane potentials and this is the source of the 'voltage-dependent' epithet. The concentration of calcium (Ca 2+ ions) is normally several thousand times higher outside of the cell than inside. Activation of particular VDCCs allows Ca 2+ to rush into the cell, which, depending on the cell type, results in activation of calcium-sensitive potassium channels, muscular contraction, excitation of neurons, up-regulation of gene expression, or release of hormones or neurotransmitters. VDCCs have been immunolocalized in the zona glomerulosa of normal and hyperplastic human adrenal, as well as in aldosterone -producing adenomas (APA), and in the latter T-type VDCCs correlated with plasma aldosterone levels of patients. Excessive activation of VDCCs is a major component of excitotoxicity, as severely elevated levels of intracellular calcium activates enzymes which, at high enough levels, can degrade essential cellular structures. References: PMID:16382099.
Identifier: HGNC group 1512
Parent terms: subgroup of Calcium voltage-gated channel subunits (CACN)
